microRNA set: muscle cell development
Species: Homo sapiens
Database: miEAA, miRPathDB GO Biological process mature

microRNAs (22):
hsa-miR-1-3p, hsa-miR-125a-5p, hsa-miR-126-3p, hsa-miR-128-1-5p, hsa-miR-128-2-5p, hsa-miR-140-5p, hsa-miR-144-3p, hsa-miR-149-5p, hsa-miR-184, hsa-miR-199a-3p, hsa-miR-199a-5p, hsa-miR-200b-3p, hsa-miR-200c-3p, hsa-miR-205-5p, hsa-miR-206, hsa-miR-29b-3p, hsa-miR-34a-5p, hsa-miR-34c-5p, hsa-miR-410-3p, hsa-miR-574-3p, hsa-miR-6761-3p, hsa-miR-9-5p
